regulation of macroautophagy (GO:0016241)
Caenorhabditis elegans, WormEnrichr library GO Biological Process 2018

Set type: genes annotated to a Gene Ontology biological process

Genes (11):
- daf-2 (Insulin-like receptor subunit beta;Protein kinase domain-containing protein;receptor protein-tyrosine kinase)
- nprl-2 (Nitrogen permease regulator 2)
- sesn-1 (Sestrin homolog)
- nprl-3 (GATOR complex protein NPRL3)
- lipl-4 (Lipase lipl-4)
- gop-1 (Protein CLEC16A homolog)
- daf-15 (Raptor N-terminal CASPase-like domain-containing protein)
- tbc-12 (Rab-GAP TBC domain-containing protein)
- epg-7 (Autophagy-related protein 11 C-terminal domain-containing protein)
- pha-4 (Defective pharyngeal development protein 4)
- ragc-1 (Ras-related GTP-binding protein C)
